# chronic rhinitis

Organism: Rattus norvegicus
Source: Alliance of Genome Resources disease annotations
Evidence codes: IEA electronic annotation

A rhinitis which is persistent and long-lasting. It may occur with diseases such as syphilis, tuberculosis, rhinoscleroma, rhinosporidiosis, leishmaniasis, blastomycosis, histoplasmosis, and leprosy, all of which are characterized by the formation of inflamed lesions (granulomas) and the destruction of soft tissue, cartilage, and bone. Chronic rhinitis causes nasal obstruction, pus-filled discharge from the nose, and frequent bleeding.

Associated genes (1):
- Edn1 (endothelin 1): marker via orthology, IEA based on EDN1 (Hsa)

Identifier: DOID:8252
Parent terms: is a rhinitis
